# peptidyl-threonine modification

Organism: Homo sapiens
Source: Harmonizome dataset GO Biological Process Annotations 2015
Set type: biological process

The modification of peptidyl-threonine. (Gene Ontology, GO_0018210)

Genes (46):
- ACVR1 (activin A receptor type 1)
- ACVR1B (activin A receptor type 1B)
- BCL2 (BCL2 apoptosis regulator)
- CAD (carbamoyl-phosphate synthetase 2, aspartate transcarbamylase, and dihydroorotase)
- CAMK2D (calcium/calmodulin dependent protein kinase II delta)
- CDK1 (cyclin dependent kinase 1)
- CDK5 (cyclin dependent kinase 5)
- CDK5R1 (cyclin dependent kinase 5 regulatory subunit 1)
- CHEK1 (checkpoint kinase 1)
- CLK1 (CDC like kinase 1)
- DCAF1 (DDB1 and CUL4 associated factor 1)
- DYRK1A (dual specificity tyrosine phosphorylation regulated kinase 1A)
- GALNT1 (polypeptide N-acetylgalactosaminyltransferase 1)
- GALNT11 (polypeptide N-acetylgalactosaminyltransferase 11)
- GALNT2 (polypeptide N-acetylgalactosaminyltransferase 2)
- GALNT3 (polypeptide N-acetylgalactosaminyltransferase 3)
- GRK2 (G protein-coupled receptor kinase 2)
- HASPIN (histone H3 associated protein kinase)
- HIPK2 (homeodomain interacting protein kinase 2)
- HIPK3 (homeodomain interacting protein kinase 3)
- LMTK2 (lemur tail kinase 2)
- LRRK2 (leucine rich repeat kinase 2)
- MAP3K10 (mitogen-activated protein kinase kinase kinase 10)
- MAP3K12 (mitogen-activated protein kinase kinase kinase 12)
- MAPK1 (mitogen-activated protein kinase 1)
- MAPK8 (mitogen-activated protein kinase 8)
- MARK2 (microtubule affinity regulating kinase 2)
- MTOR (mechanistic target of rapamycin kinase)
- MYLK2 (myosin light chain kinase 2)
- MYO3A (myosin IIIA)
- MYO3B (myosin IIIB)
- NLK (nemo like kinase)
- OXSR1 (oxidative stress responsive kinase 1)
- PDPK1 (3-phosphoinositide dependent protein kinase 1)
- PKN1 (protein kinase N1)
- PRKACA (protein kinase cAMP-activated catalytic subunit alpha)
- PRKCA (protein kinase C alpha)
- PRKCB (protein kinase C beta)
- PRKCD (protein kinase C delta)
- STK39 (serine/threonine kinase 39)
- TAF1 (TATA-box binding protein associated factor 1)
- TGFBR1 (transforming growth factor beta receptor 1)
- TGFBR2 (transforming growth factor beta receptor 2)
- TNKS (tankyrase)
- VRK1 (VRK serine/threonine kinase 1)
- WNK1 (WNK lysine deficient protein kinase 1)

Link: http://amigo.geneontology.org/amigo/term/GO:0018210
